Organism: Homo sapiens
Source: ChEA3 tissue library, muscle
Content: genes co-expressed with the factor in samples of this tissue

Co-expressed genes (300):
PTPA, SMARCD3, JUP, CASKIN2, ZBTB42, KLHDC8B, FIZ1, TAB1, ROGDI, BAG6, CDIP1, MCRS1, REPIN1, TBC1D25, TEAD3, ZNF319, MPND, FAM78A, MAPKAPK2, ABCD1, DELE1, RABL6, DAB2IP, DNAJC11, SMG5,
CDC34, GBA2, JPH2, VPS37C, MIGA2, IRF2BP1, MUS81, TLE5, SLC35A4, BAK1, TP53INP2, UBQLN2, SYNGR2, TELO2, MOAP1, CNPPD1, TAF6L, PCIF1, ANAPC2, EEFSEC, SDR39U1, DMAC2, SCMH1, R3HCC1, RNF208,
KLHDC3, RASGRP2, GSK3A, ZNF362, RCSD1, RBM38, NFYC, SLC25A23, DDX28, SNTA1, ACOT2, ZNF672, DNAJB2, ABTB2, EVI5L, FLOT2, MED24, SP2, ARL8A, HSPB7, SARS2, PEX14, MRPL12, CCDC106, PICK1,
GTPBP6, FRS3, CDK16, ATG9A, HSPBP1, MARK2, GTF3C5, FBRSL1, DAPK3, PTGES2, UBALD1, GET4, RALY, ZNF512B, PSKH1, SYNPO2L, TOM1L2, MARK4, ZNF787, NKIRAS2, ECI1, ZER1, CCDC97, TMEM94, APBB1,
CASZ1, RNF5, TMEM201, CHMP4B, TMOD1, UBQLN4, MT-ND2, ENTREP1, ATG4D, HGH1, PATZ1, MBD1, FLOT1, THEM6, VAMP2, MLST8, ALDH4A1, TBKBP1, CITED4, MT-ND3, RBM20, PMVK, KLHL25, NECAB3, ZNF865,
KLC4, NT5M, PMF1, RAB40C, ACAA1, PPIF, CTNNBIP1, IKZF4, HSF1, ZNF219, BRPF3, ACTR1B, LRRC14, FO538757.1, USF2, ZNF764, MUL1, SLC33A2, ZFAND3, PTOV1, ZNF853, DCAF15, ZFTRAF1, PPP5C, RGL2,
PNMT, FKRP, CLTB, NSUN5, BCAT2, GSTM4, INPP5A, ANO8, CDK11B, FAAH, PRDX2, CUEDC1, FNTB, WASH3P, CUEDC2, PHF2, DGAT1, CERS1, WASHC1, RXRB, NEURL2, MT-ATP6, SH2B1, ACTMAP, GRK2,
BCAR1, DNAJC4, GTF2H4, MRPL10, MVB12B, PRKACA, MIDN, CIRBP, PDHA1, SLC6A8, MT-ND4, SGTA, HMBS, SYNGR1, MRPL38, DENND4B, POLRMT, HDAC5, COMMD7, FBXW4, ARRDC1, HMCES, UNC45B, MLLT1, ARAF,
ASPNAT, AIFM1, DUS1L, HDAC11, VARS2, TUSC2, SIRT3, REXO1, QDPR, PCBP4, C6orf136, TESK1, RHOT2, NXN, RNF44, CCDC22, NTF4, DYNLL2, PNKD, KCNA5, KLHL22, TIMM44, ZNF777, CABLES2, TIMM17B,
NPEPL1, CACFD1, MTATP6P1, TPM1, ZNF444, ULK3, ACO2, PANK4, NAXD, MT-ND1, CTB-60B18.23, RHOBTB2, CTDSP1, NDUFA8, ZC3H3, ZNF784, INTS15, FASTK, ATP5F1D, MOB2, SMYD2, HSFX1, MIIP, MFN2, ARFGAP2,
TMUB1, DNAJB5, KCTD2, DEDD, ZNF358, FOXRED1, CIB2, MED16, MIB2, ZNF579, HNRNPUL2, WDR13, EFNA1, ATP5F1B, MED25, MAP2K7, COMTD1, PAGR1, KRABD3, FAM234A, SCRIB, GSTK1, ULK1, PGP, ZSWIM9,
PPT2, PPP6R1, APEH, NDUFV1, TMEM129, NR2F6, SCAF1, CARM1, SPATA25, PPP1R16A, MCRIP2, PELP1, ATP5MC2, COX5A, ALKBH7, FHIP2B, ORAI1, RAB11B, TLE2, DLST, INPP5J, PYGO2, SMYD1, NCBP2AS2, OPLAH

Transcription factor: SRF (serum response factor)
